Calcification of mitral valve
Homo sapiens, DisGeNET, all sources

UMLS: C0919718
Class: Disease or Syndrome

Score 0.1 to 0.3 (4):
- GBA1 (glucosylceramidase beta 1)
- HGD (homogentisate 1,2-dioxygenase)
- LMNA (lamin A/C)
- IFIH1 (interferon induced with helicase C domain 1)

Score below 0.1, mostly text-mined (4):
GC LPA VDR IL37
